GO term: vacuolar proton-transporting V-type ATPase complex
Species: Dictyostelium discoideum
Database: Gene Ontology annotations
Description: A proton-transporting two-sector ATPase complex found in the vacuolar membrane, where it acts as a proton pump to mediate acidification of the vacuolar lumen.
Identifier: GO:0016471
Synonyms: vacuolar hydrogen-translocating V-type ATPase complex
Parent terms: is a proton-transporting V-type ATPase complex; part of vacuolar membrane
Child terms with annotated genes: vacuolar proton-transporting V-type ATPase, V0 domain (1); vacuolar proton-transporting V-type ATPase, V1 domain (6)
Aspect: cellular component
Evidence codes: IBA biological aspect of ancestor; IDA direct assay; IEA electronic annotation; ISS sequence or structural similarity

Genes annotated directly (7):
- vatD-2 (vacuolar ATPase subunit DVA41): part of, IBA
- DDB_G0277971 (vacuolar ATP synthase subunit G): part of, IEA
- vatP (vacuolar ATPase proteolipid subunit): part of, IDA PMID:11956322
- DDB_G0274723 (hypothetical protein): part of, IBA
- DDB_G0274331 (vacuolar ATP synthase subunit D): part of, ISS
- vatM (vacuolar ATPase transmembrane subunit): part of, IDA PMID:11956322; IBA
- vatD-1 (vacuolar ATPase subunit DVA41): part of, IBA

Further genes annotated to more specific terms (5):
vatA, vatC, vatE, vatB, vatH
